PMC9468827-Table1.XLSX-GSE45161-GSE45161-R-up
Homo sapiens, Enrichr library Rummagene signatures

Study: PMC9468827, GSE45161
Set type: gene sets mined from supplementary tables of open-access papers
Resource: https://rummagene.com/

Labelled up (751):
SELENOT STAT3 WDR76 IFI44L SOD3 CLPX AIM2 LGMN HLA-DRA GRIK3 RHOJ PLSCR4 DUSP10 RHBDD2 ACP5 ZDHHC13 APLP2 URI1 SEC61A1 ASF1A CUL2 CXCL9 GABRR1 APOBEC3D TNFRSF10C
SUPT16H COQ10B GFM1 TAP1 HECTD2 MSMO1 IFIH1 ANXA10 SPOCD1 NNMT EEF2K IFIT3 CNOT8 PLEKHF2 CXCL2 MDM4 SLC18B1 SLC39A9 ZNF277 FRK LEFTY2 GSTK1 SHOC2 B4GALT6 NOS2
TBL1XR1 IDNK TAPBP ZMAT3 PARP14 SULT1B1 BACH1 LMAN1 TMEM200A HSPA5 FKBP11 ITK CNOT7 MNDA HLA-DRB1 HNRNPCL4 GLUD2 DOCK10 DAZAP2 SYNE3 EMP3 WARS1 SWAP70 CASP1 IDE
UBD CENPU APOBEC3G PRRX1 PPP1R2P1 ATG12 HYCC1 NCOR2 MLKL ICAM1 KIR2DS1 CCNYL1 TEX12 ALDH8A1 KCNRG FZD6 ARL4C SLC30A7 PSMB8 IFNA6 MGAT4C SOD2 PRRG4 BTN1A1 BMPR1B
OASL CLCA4 SERPINI2 NQO1 CIRBP HMGB1 TRIM23 SLC25A40 RDX SLC33A1 SNX4 CRIM1 CALU SSR3 ARMC8 ATP6V1B2 CCT6B NEDD9 SMR3A BTBD1 RAPGEF6 TANK PLAC1 TNFSF10 IRGM
IFI35 TCERG1L CCDC47 FUCA2 CD46 DHRS7 NEBL ZSCAN5A CCDC138 KIR2DL5A PGD C1QTNF2 LGALS8 CFH RHBDF2 ARMCX5 NXF3 PTP4A1 HOOK3 LAP3 SVIP PKIB SLC25A16 GBP3 RPL39L
CBLL1 ACSL5 NAA50 PLLP KIR2DS5 DEGS1 TNFRSF10A CCNYL3 CCSAP TRAM1 APOL2 FAS HPS3 RCAN1 TNFRSF10D CTSS CX3CL1 DNAJC17 GFAP KLF2 ZNF471 RGS2 PPP1R2 IL12A SSX2IP
KIR2DS4 CIART KIR2DL4 GSR KIR2DL1 PARP9 GLRA2 KIR2DL2 TRIM69 IFIT2 SGCB AK2 KIR3DL2 PCYOX1 SLC25A32 UTRN PPP1R1C RECQL NETO2 NECAB1 WDR26 CYP2C18 GCFC2 MAGT1 THRAP3
ABHD13 TMPO STK17B PPP4C RBM46 IFNA5 GPR65 IL15RA KIR3DL1 VAMP5 OR5P2 IFNA4 EYA3 RND3 ERVFRD-1 HMGCS1 CXCL1 HAUS6 ART3 GPR83 CTHRC1 TAP2 LLPH SLC39A6 IL12B
CPNE3 JCHAIN NEDD1 CDH2 PI4K2B CEP55 ADAM9 RDH12 MYLK4 TMED2 PGGT1B SEMA3A HNRNPC CDC42EP5 RSAD2 NRP1 LY6E PNPLA1 BATF3 COL6A3 GSN IFI30 KIR2DS2 UPP1 MCUB
GSTM4 IYD RIC1 APOL1 PBLD SLC38A2 PPP3R1 TRIT1 C1R UTS2B LANCL2 PHF14 GADD45B PLEKHA2 RBM3 NT5E NUCB1 GLRX WDFY1 ARL2BP ATP6V0A2 MX1 SAMHD1 SLC25A18 TTC32
TNFSF13B TM4SF1 HLA-DRB5 ARF6 MYRFL MASTL IDH3A WDR41 PSTPIP1 CHRAC1 FKBP5 ANXA1 VMA22 SAMD9L EXOC6 GUK1 ARPC1A MS4A5 S100A13 ANKDD1A PHLDA2 MRPL30 PHTF2 S100A4 TWSG1
LDLR MVP RASSF4 HSPA9 CYP4A11 GBP2 PIK3CB IFI27L2 IGFLR1 GAS7 RARRES1 AK3 VXN HLA-DMA HSD17B2 SCRG1 THUMPD2 GZMH INTS6L IDO1 ETV1 DPP8 CBLL2 BTC STON2
KIR3DP1 HNRNPCL1 COG3 STAT1 IRF9 PLOD2 ZSCAN5C CTSO ZSCAN5B APH1B STRN UST ECHDC1 NFE2L2 PLA1A CASD1 TAPBPL FDFT1 OPTN PLK4 INSIG1 S100B CAST MCM4 C1D
SPINK5 MTMR12 ZSCAN5DP B4GALNT2 DHX9 ANKRD10 AKIRIN2 WDR49 ITGA3 IFI27L1 RTP4 IFI27 LY96 IL18BP MICALL2 LRGUK ACTR2 CHRNA9 EPSTI1 DUSP12 TENT2 PLD5 HOXA13 KLHL41 DNAH6
FYRD1 NPC2 BROX PSMB10 NRAS BMPR1A PYHIN1 ADAM17 DHRS1 SQOR CPEB2 KBTBD2 ZBTB6 KIR2DL5B ZNF655 ISG15 SNX8 CKM TSC22D3 HTRA4 ZIC5 GEM ERAP1 ATG14 TATDN3
PPTC7 RLIM PSMB9 SCP2 NUBP1 IFNA13 OR10H3 ZFAND4 GDF15 SCARB2 UBXN4 RHOU MT2A IFITM3 SENP2 CLU TNFAIP8 DNAI3 IFITM2 LATS1 EMP2 KIR3DL3 SDC4 RIOK3 EDNRB
KCNE4 DCUN1D1 MAP3K7 CMPK2 HNRNPCL2 ZEB1 SPPL2A PLIN3 IFNA7 CHUK IFITM1 CPB1 MSN SERHL GC E2F7 CTDSPL2 SERHL2 CDKAL1 ID1 ZNF366 TAS2R1 CYP2C9 NAMPT SEMA6D
CFB CDC42SE2 UFM1 BUD23 GABPB2 S100A6 LIMD1 TMEM167B TMOD3 PKM CALML4 ADAM10 CFAP47 NFIA UEVLD FZD5 MED10 NPVF PSPC1 AKR1B15 EIF5A2 CDC40 DMRTC2 CXCL3 PIGB
F8 CRISPLD1 CXCL10 TMX1 CDV3 LEMD1 SS18 LPAR6 NEXN UBXN2A SPECC1 CAB39L SLC66A3 ANLN IGSF11 NMI PLSCR1 LECT2 IP6K3 B3GNT2 CLSTN2 YWHAZ ENC1 KIR2DS3 TAAR1
TRUB1 BHLHE41 MYO5B SLC4A4 EXOSC6 CDH19 CD274 CCNYL2 C2CD4A GCH1 SLC25A46 KIR2DL3 ITGA8 RPS27L VAMP3 RAB8B DHCR24 MAT2A IREB2 IRAK4 BST2 PLAAT3 ART4 NAPA LRRTM2
ARFIP1 APOL6 IFI44 TSPO XRN1 CMTM1 IFNA14 PCDHB4 KIR3DS1 LYSMD3 APOBEC3H POLR3G ELF1 PHLDA1 SPARC LIN54 PRIM2 APOL3 VAMP8 PSME4 NFE2 FCN1 ACBD3 GULP1 ATP6V1A
MIOX P4HA2 GNMT AKIRIN1 MEP1A PPP4R2 ATAD5 AKAP12 TNFRSF14 ABHD18 CA13 TAS2R39 MAFF TNC MX2 LOXL1 CDK9 HSPA13 IRF1 NXPE3 IQCB1 NIPSNAP3B SCGB3A2 FGF1 GPATCH11
OPA1 FYTTD1 ASPH ASPHD2 BMAL2 RHPN2 AFAP1L2 SLC16A1 A2M KRT1 REEP3 IFNA17 SLC20A2 CYP4A22 MAP3K7CL GLIS3 KRT77 SKP2 PPP1R2B CD74 APOL4 OSMR CLIC4 SEMA3E NLRC5
MTMR11 DHCR7 DNA2 IL15 PDSS1 SRRM1 GAB1 CD164 FAR2 NIPSNAP3A TMEM158 CDC37L1 ZNF22 AP1AR OR10H4 GBP1 UFL1 SPATA6 RAMP1 HLA-DRB3 RIGI SLC22A4 SPP1 TBK1 TBC1D22A
SDE2 ANXA7 SERPING1 OCIAD2 GBP5 GTPBP10 CHST11 ARHGAP12 LGALS3BP SNX13 HLA-DRB4 OAS2 RRM2B RAB27A USP16 SMC3 YES1 GFPT1 SLC15A2 RAB20 PDE4B DNASE2B MR1 YKT6 ASCC1
PDK1 GNG12 CA2 RBIS MT1X GZMB HERC6 ANKRD13C APOBEC3B AQP1 ZNF365 TMED10 ISG20 IPCEF1 APOBEC3F CXCL11 DYNLT3 FOSL1 ZC3H12C TNFRSF10B IFNA2 PHC3 SRGN CYP2C19 CTNNA1
C1S DDIT4 CCNE2 PDGFC GLUD1 FCN2 JAK2 IFNA21 ARFGEF3 S100A2 IGF2BP2 RBM25 SLC36A4 NAPG SLCO1C1 SYNCRIP UBE2L6 ASS1 PIGL RNF38 BCL7B RGS17 ZNF25 TMEM100 POLR1F
BCL2L13 EPHA3 IFNA1 MCL1 LIPC AKR1B10 PSME1 LIG4 PDLIM4 DDA1 RHPN2P1 AGK MBNL1 ECM1 TRAF3IP2 RB1 MUC15 KIR2DP1 SUSD6 SLC15A3 PAK1IP1 VPS13C FUS CTBS OR52A5
ACP1 PMAIP1 CORO1C CDC27 GAS2L3 SPOPL SPRYD7 LIN7C THBS1 MTBP IFNA8 CCNA2 SUMO3 IMPACT TCIRG1 CBFB BATF2 GRB10 RUFY2 ATP6V1E1 TNRC6C SLC67A1 VRK1 IFNA16 LRIF1
IFNA10
